Organism: Caenorhabditis elegans
Source: Gene Ontology annotations
Aspect: biological process
Evidence codes: IEP expression pattern; IMP mutant phenotype

Genes annotated directly (18):
- B0507.1 (EB domain-containing protein): involved in, IEP PMID:18927627
- dod-6 (ShKT domain-containing protein): involved in, IEP PMID:18927627
- hlh-6 (Helix-loop-helix protein 6): involved in, IMP PMID:18927627; IMP PMID:21868609
- let-502 (Rho-associated protein kinase let-502): involved in, IMP PMID:21868609
- lys-8 (LYSozyme): involved in, IEP PMID:18927627
- pha-2 (Homeobox protein HEX homolog pha-2): involved in, IMP PMID:21868609
- phat-1 (ShKT domain-containing protein): involved in, IEP PMID:18927627
- phat-2 (ShKT domain-containing protein): involved in, IEP PMID:18927627
- phat-3 (ShKT domain-containing protein): involved in, IEP PMID:18927627
- phat-4 (ShKT domain-containing protein): involved in, IEP PMID:18927627
- phat-5 (ShKT domain-containing protein): involved in, IEP PMID:18927627
- phat-6: involved in, IEP PMID:18927627
- pqn-8 (Prion-like-(Q/N-rich) domain-bearing protein 8): involved in, IEP PMID:18927627
- pyr-1 (Glutamine-dependent carbamoyl-phosphate synthase): involved in, IMP PMID:21868609
- sma-1 (Spectrin beta chain): involved in, IMP PMID:21868609
- tnt-4 (Troponin T, skeletal muscle): involved in, IMP PMID:21868609
- unc-52 (Basement membrane proteoglycan;Basement membrane-specific heparan sulfate proteoglycan core protein;Ig-like domain-containing protein): involved in, IMP PMID:21868609
- unc-89 (Muscle M-line assembly protein unc-89): involved in, IMP PMID:21868609

GO term: nematode pharyngeal gland morphogenesis
The developmental process by which a nematode pharyngeal gland is generated and organized.
Identifier: GO:1905905
Synonyms: pharynx gland morphogenesis
Parent terms: is a anatomical structure morphogenesis
